Organism: Homo sapiens
Source: Enrichr library TargetScan microRNA 2017
Set type: predicted targets of a microRNA
Resource: http://www.targetscan.org/

Genes (369):
ZNF714, MAFB, RBM3, LRPAP1, C17orf75, ORAI2, ATP5MF-PTCD1, SNX22, IGF2BP2, OBSCN, KLC2, TRIOBP, SCRT2, INTS2, NUGGC, PDCD7, EGR3, ZNF549, HES2, KIAA0408, TBC1D15, ANKRD13B, TECPR2, WDPCP, ZNF841,
TBC1D30, COX20, AP3D1, MRPL12, PNMA8B, CENPBD1P, RNF157, GAS1, F12, VPS41, GLT1D1, ZNF197, TRIM58, METTL16, NAA38, ATP11A, MCM4, CD3E, LONRF2, MYNN, PLXND1, ZDHHC8, IMPG2, EXOSC6, PPP1R13B,
CALN1, KLK9, FBXL18, TBCC, ACVRL1, CTSD, CEP19, B3GALT6, SLC28A2, JPH3, NAA60, GBGT1, GALNT6, EHD2, GK5, BTBD7, TLR8, MORN4, SHPK, SIRPB2, XRCC2, ELAPOR1, CARHSP1, EVI5L, PEAK3,
TMEM201, DZIP1, FUT6, ANKS1B, ARHGAP27, RFWD3, GRK2, SHOX2, LRRC27, GTPBP10, PSMB2, XPO4, MBP, ANKRD12, ASB8, SLC9A3, SMCR8, DFFA, FAM90A7, C15orf40, FAAP100, NEUROG3, NLRP12, SLC25A15, R3HDM2,
SLC24A4, CPN2, KCNE5, ZNF527, NEUROD2, TLCD3B, TIGAR, ARL11, CTC1, SOX7, RHOB, OPN1MW, RBBP9, PTK6, REEP6, BIN1, CFAP44, SCAF4, DCUN1D2, NCMAP, RC3H1, SSH1, C2CD2, CHD5, TPM3,
FAM90A1, NYNRIN, ZNF526, XPNPEP3, SBNO1, MAPKBP1, TMEM259, DUXA, RBPJL, MRPS10, PAFAH2, HIC2, OTX1, H2BC21, DAGLA, BRD3, CYTH2, SPRN, TUBD1, BRPF1, EXOC3-AS1, CCNP, PECAM1, OTP, BMPR2,
SERPINE1, CYP20A1, BICD2, GAA, ZBP1, SH2D3A, OSBPL2, DHFR, DLEU7, SLC44A4, PPM1D, ANKH, RPA1, CACNG8, RNF222, TGM5, IFT22, ZNF766, ZNF682, GJC1, UBN2, ISLR2, DCAF16, CDKN2A, OLIG3,
TBC1D24, PLIN5, SHROOM1, CBLN1, PRKAR1B, MYOD1, CTF1, GEMIN8, FOXD3, UNC119B, IDS, ZNF555, EIF2S3, SPATA2, YPEL1, TADA2B, ZMAT3, ZNF563, TBXA2R, RUNDC1, APOBEC3D, TNFSF15, PPP2R1B, F2R, GLTP,
CXorf38, FEM1A, HDAC10, ENGASE, HOXB8, IKBIP, TIPE1, HAUS2, TAFA5, HJURP, ZFP14, GP1BB, CSMD1, PPFIA3, KCTD21, ZCCHC8, LARP4B, LONP2, GBP4, CCDC142, PHACTR4, WNT1, ANAPC2, SYNRG, ZNF573,
UQCC3, FAM161A, PEX26, LZTS1, ITGA2, CYS1, IVD, DNAJC24, PGM2L1, CSPG4, EHMT1, C2CD4C, DNAL1, ZIC4, MCM5, NIP7, BIVM, CD68, DOLPP1, GATAD1, AVP, PRR18, SULT2A1, CPLX1, AGAP3,
MICOS10, BARX1, TTBK1, ZNF483, MELTF, RNF125, COPA, BAZ2A, KSR2, NFYB, SHB, TM4SF20, VWA2, BORCS7, RASGRP4, FYRD1, CORO6, TTPAL, CCDC69, SLITRK1, TTPA, TP53INP2, PLIN3, SEMA3G, CASZ1,
PRDM15, HDAC4, GPR155, MATN4, THAP3, ZNF793, CALR, DIS3, MTRFR, LY9, HOXC5, ZNF701, BICRA, SLC11A1, POLH, NFIC, SORCS2, CDR2L, KIAA1671, ASPNAT, STK11, DRC4, LEP, C8orf82, KRT86,
DAPK3, PTCD1, ZBTB3, EML4, GDPD1, MCOLN1, EFS, OGFOD3, NOXO1, FTO, EMX2, STAU2, DOT1L, STX3, SRSF8, REXO1L1P, HOXA3, DMWD, UBTD1, EXTL1, SFN, SFT2D3, DRC8, KBTBD13, CARF,
MAEA, MKNK2, TNFRSF1B, CFAP418, APOF, CCL5, RSPH1, PALM, LRRC1, MROH6, PLEKHA2, GOLGA3, AGPAT2, OXT, SIM2, PDE4C, LRRC14, ZNF430, APBA1, SMPDL3B, SAMD5, FAM3D, UNKL, FBXO44, MSC,
TWIST2, GNG4, ENAH, SKAP2, PCBP3, MTCL3, BCL2L15, CRAMP1, INMT, SYAP1, ABL2, DENND5B, SMYD4, AMH, OPA3, AXIN1, MR1, PURB, PPM1B

Gene list: hsa-miR-4634
